# small intestine adenocarcinoma

Organism: Drosophila melanogaster
Source: Alliance of Genome Resources disease annotations
Evidence codes: IEA electronic annotation

A small intestine carcinoma that derives from epithelial cells of glandular origin.

Associated genes (1):
- Dsor1 (Downstream of raf1): implicated via orthology, IEA based on MAP2K1 (Hsa), MAP2K2 (Hsa)

Identifier: DOID:4906
Synonyms: small intestinal adenocarcinoma
Parent terms: is a adenocarcinoma; is a small intestine carcinoma
